# pigment granule maturation

Organism: Bos taurus
Source: Gene Ontology annotations
Aspect: biological process
Evidence codes: ISS sequence or structural similarity

Steps required to form a membrane-bounded organelle into a pigment granule containing pigment. Maturation is a developmental process, independent of morphogenetic (shape) change, that is required for a cell or structure to attain its fully functional state.

Genes annotated directly (1):
- CD63 (CD63 molecule): involved in, ISS

Further genes annotated to more specific terms (6):
- ANKRD27 (ankyrin repeat domain 27)
- AP1G1 (adaptor related protein complex 1 subunit gamma 1)
- BLOC1S3 (biogenesis of lysosomal organelles complex 1 subunit 3)
- BLOC1S6 (biogenesis of lysosomal organelles complex 1 subunit 6)
- RAB32 (RAB32, member RAS oncogene family)
- RAB38 (RAB38, member RAS oncogene family)

Identifier: GO:0048757
Parent terms: is a developmental maturation; is a cellular pigment accumulation; part of pigment cell differentiation
Child terms with annotated genes: endosome to pigment granule transport (7)
